Organism: Candida dubliniensis CD36
Source: Gene Ontology annotations
Aspect: biological process
Evidence codes: IEA electronic annotation

Genes annotated directly (2):
- BCY1 (cAMP-dependent protein kinase regulatory subunit): acts upstream of or within, IEA
- TPK2 (cAMP-dependent protein kinase catalytic subunit): acts upstream of or within, IEA

Further genes annotated to more specific terms (3):
- SRV2 (adenylate cyclase-binding protein)
- CYR1 (adenylate cyclase)
- GPA2 (guanine nucleotide-binding protein subunit alpha)

GO term: adenylate cyclase-activating G protein-coupled receptor signaling pathway
A G protein-coupled receptor signaling pathway in which the signal is transmitted via the activation of adenylyl cyclase activity which results in an increase in the intracellular concentration of cyclic AMP (cAMP). This pathway is negatively regulated by phosphodiesterase, which cleaves cAMP and terminates the signaling.
Identifier: GO:0007189
Synonyms: adenylate cyclase-activating GPCR signaling pathway; G protein signaling, adenylate cyclase activating pathway; G protein signaling, adenylyl cyclase activating pathway; G protein signalling, adenylate cyclase activating pathway; G protein signalling, adenylyl cyclase activating pathway; G-protein signaling, adenylate cyclase activating pathway
Parent terms: is a adenylate cyclase-modulating G protein-coupled receptor signaling pathway
Child terms with annotated genes: adenylate cyclase-activating glucose-activated G protein-coupled receptor signaling pathway (4)
